microRNA set: GO2000114 regulation of establishment of cell polarity
Species: Mus musculus
Database: miEAA, miRWalk GO mature

microRNAs (5):
mmu-miR-362-5p, mmu-miR-425-5p, mmu-miR-541-5p, mmu-miR-758-3p, mmu-miR-9-5p
